Disease: Chromosome 2q37 deletion syndrome
Species: Homo sapiens
Database: DisGeNET, all sources
UMLS: C2931817
Class: Disease or Syndrome

Score 0.3 or more (4):
HDAC4, HDLBP, FARP2, PASK

Score below 0.1, mostly text-mined (5):
GPR35, HTC2, PRKAR1A, PTH, SHOX
